Gene set: actin cytoskeleton (GO:0015629)
Species: Saccharomyces cerevisiae
Database: YeastEnrichr library GO Cellular Component 2018
Set type: genes annotated to a Gene Ontology cellular component

Genes (22):
TWF1 AIP1 ABP140 NIP100 ARP1 AIM21 VRP1 TPM2 APP1 SAC6 MYO2 CAP2 LAS17 SWF1 ARP10 BNI1 ACT1 JNM1 SRV2 CAP1 LDB18 TPM1
